Transcription factor: PAX9 (paired box 9)
Species: Homo sapiens
Database: ChEA3 tissue library, upper GI
Content: genes co-expressed with the factor in samples of this tissue

Co-expressed genes (300):
CYP4F29P MALL GPR78 ALDH3B2 RP11-250H24.2 FMO2 MUC22 RNASE7 SPINK7 LMO7 KRT3 ANXA8L1 TPRG1 FAM25A CALML3 MT1X MAL2 HCG22 FAM25C C3orf80 LY6D SYT14P1 CBR3 OPLAH RP11-407P15.1
GABRP CLCA3P FAM25BP GAPDHS RP11-343C2.9 FAM25G TBC1D3B FDPSP7 SNX18P26 CTC-250P20.2 CCDC196 IFNWP19 AC093724.2 IGHE CDRT15 BMS1P3 TUBA3D RP11-50E11.2 KRT37 RP11-274B21.2 EIF4BP2 TP53TG3D AC096579.13 BP-21264C1.1 TSSK1B
TRIM17 CYP4F25P RP11-236F9.2 TRGV5 KRT18P7 RAET1G HCAR2 LDC1P PPP1R2 NUP210P3 FAM91A3P NLRP3P1 CTD-2313N18.7 RP11-27I1.4 XXBAC-BPG181B23.6 SIGLEC6 AC027682.1 MRPL35P3 DUXAP8 RP11-100G15.12 RP11-55J15.2 RP11-73B2.6 RNF2P1 PCBP2P1 ANKRD20A17P
RP11-495P10.10 LDHAL6B SPTLC1P1 RP11-723O4.3 AC010547.9 OR5E1P CTD-2547E10.6 XXBAC-BPG32J3.20 CDRT15P1 OR5BK1P PCBP2 ZBTB32 TSSK2 RP11-392E22.5 CASP1P2 CTD-2007N20.1 AC018804.6 RP11-346M5.1 HNRNPA1P7 AL450992.6 AC003958.1 KRT41P RP11-274B21.13 GCSHP3 RP11-262H14.11
AC068279.3 POLDIP2 RP11-141C7.5 LGALS9B RPL23AP1 IGHGP CLDN34 AGAP13P MED28P7 GPR79P DPPA2P4 ACTG1P10 RP11-369J21.13 RP11-192N10.2 NBPF7P RP11-702H23.2 CTD-2575K13.6 RP11-84A14.6 IFITM4P TRBV27 HPD RP11-58C22.1 RP11-690I21.3 AC010642.2 RP11-303G3.6
SIGLEC22P RP11-23J9.6 PPP1R2P1 NBPF5P PDZK1P1 IGKJ4 AC007272.3 OR1H1P CPSF1P1 CTD-2285G11.1 TUBA3E PRR13P1 RP11-119F19.4 OR7E28P RP11-69H7.2 RP11-15B24.3 IMPA1P1 AC073464.7 TRGV2 WHR1B AQP2 IGKJ2 SAA2-SAA4 RP11-403P17.5 UBE2L4
HHATL RP3-511B24.5 VWFP1 CYP4A26P SAA4 BMS1P7 OR8T1P IGKJ1 RP11-404P21.9 RP11-403I13.9 PRSS51 ACOT6 FTCDNL1 PARP4P3 C5orf67 RP11-403F21.4 AP005242.1 RP5-1173I20.1 AC131097.4 ANTXRL AC114737.3 RP11-885B4.2 SPDYE18 CH17-478G19.2 ANTXRLP1
DEFB109B MT1DP NDUFV2P1 RP11-402G3.5 RP11-1036E20.7 RP11-1221G12.2 PGBD4P3 DDIT4L KRTAP5-2 RP11-23J9.7 RP11-231I13.2 CPO AC007389.1 RP11-96A1.4 KCTD11 RP11-848G14.2 RP11-645C24.4 REG3G RBMY2CP RBMY2DP OR6E1P BP-2171C21.2 TTC36 CYP2G1P TMSB4XP6
CATSPERZ ADAM21 AC144568.4 AC004381.8 RBMY2BP GRIFIN VENTXP6 RPL29P23 AP002884.2 RP11-403I13.4 KRT8P46 TPBGL TRGV1 UBE2Q2P11 MYBPC1 AC055876.1 RP11-193F5.4 OR52V1P KCNK4 OR5BT1P MAFIP IGKJ3 HMGN2P27 FAM90A12 RP11-157L3.6
RP3-465N24.5 SFTA3 OOSP1 OR5BA1P RP11-12A20.11 ST3GAL1P1 SPATA20P1 ZBTB45P1 LRRC37A15P RP11-506K19.1 RP11-119D9.4 MRPS6P2 FAM187B2P CSPG4P13 TTN AKR1C8 ZNF705EP RP11-119J18.1 RP11-132M7.2 RNY4P13 YTHDF3 RAB40AL ANKRD18CP BMS1P21 PKD1L3
NRN1L RP1-172H20.4 IGKV1D-33 ENPP7P4 CYP27B1 RP13-210D15.9 KRT18P34 ULK4P2 OR6F1 AC098826.5 UBE2L2 SPDYE2B MYH6 CEACAM20 PPP1R9B CAPN3 ADAD2 NUS1P2 CYP4F23P RP11-440I14.4 RP11-65N13.6 TRGV3 UMOD NT5C1B KRT18P60
RP11-402G3.3 PFN1P10 IL9RP3 FRG2KP TRGV4 HSFY2 HCG27 RP11-81A22.5 CTD-2331H12.5 RP13-210D15.4 MYOT RP11-508N22.9 RP13-228J13.10 IGKV3OR2-268 HMGN2P36 HMGN2P20 RNF126P1 KRT8P47 OR2C3 SLC6A21P DRC11L AC243587.1 HMGN2P5 RP5-1065J22.4 AC025263.3
